Organism: Homo sapiens
Source: Harmonizome dataset ChEA Transcription Factor Targets
Set type: transcription factor
Association: target gene-transcription factor associations from low-throughput or high-throughput transcription factor functional studies
Measurement: association by data aggregation

Genes (1533):
ABHD15 ABTB2 ABTB3 ADAM12 ADAMTS1 ADAMTS19 ADAMTS2 ADAMTS5 ADCY1 ADCY5 ADCY6 ADCY7 ADCY8 ADCYAP1R1 ADGRA2 ADGRB1 ADGRB2 ADGRL3 ADM ADORA1 ADRA1D ADRA2A ADRA2B ADRA2C ADRB1
AFF2 AFF3 AGAP2 AGRP AIRN AJAP1 AJM1 AK5 ALDH1A2 ALDH1A3 ALKAL2 ALOXE3 ALX1 ALX3 ALX4 AMER2 AMIGO1 AMN ANK1 ANKRD33B ANKRD34B ANKRD44 ANKRD63 ANKS1B ANO1
APBA1 APBA2 APLN APP AQP2 AQP5 AR ARG2 ARHGAP10 ARHGAP31 ARHGAP6 ARHGDIG ARHGEF26 ARSB ARX ASCL1 ASCL2 ASIC2 ASPNAT ASTL ASTN2 ATF3 ATG9B ATOH1 ATOH8
ATP10A ATP1A3 ATP2B3 ATP6V0D1 ATP8B1 ATPAF1 ATXN1 AVPR1A B3GAT2 B3GNT6 B4GALNT1 B4GALNT2 BARHL1 BARHL2 BARX1 BARX2 BAZ1A BCAN BCL11A BCL11B BCL2 BCOR BDNF BEAN1 BET1L
BHLHA9 BHLHE22 BHLHE23 BHLHE41 BICC1 BMI1 BMP1 BMP10 BMP2 BMP3 BMP6 BMP7 BMPER BNC1 BSX BUB3 C11orf87 C11orf96 C1QL1 C1QL2 C1QL3 C1QTNF4 C2CD4A C2CD4D C2orf72
C3orf70 CA7 CABLES1 CABP7 CACHD1 CACNA1C CACNA1E CACNA1G CACNA1I CACNA2D1 CACNA2D3 CACNB2 CACNB4 CACNG4 CADM3 CADPS2 CALN1 CAMK2B CAMK4 CARD10 CASZ1 CAVIN1 CBFA2T3 CBLN1 CBLN2
CBLN4 CBX4 CBX8 CCDC177 CCDC3 CCDC92 CCK CCN1 CCND2 CCNO CCR9 CCSER1 CD24 CD244 CD70 CD83 CDC50B CDH11 CDH13 CDH2 CDH22 CDH23 CDH4 CDH6 CDH8
CDHR2 CDK14 CDK5R2 CDK8 CDKN1C CDKN2A CDKN2C CDKN2D CDX1 CDX2 CEBPA CELF4 CELSR2 CFAP65 CGAS CH25H CHAT CHD3 CHRDL2 CHRM3 CHRM4 CHRNA4 CHST1 CHST11 CHST15
CHST2 CHST5 CHST7 CHST8 CHSY3 CILP2 CIMAP1B CITED1 CLDN10 CLDN23 CLDN3 CLEC2L CLIC6 CLSTN2 CMSS1 CNIH3 CNNM1 CNPPD1 CNR1 COBLL1 COCH COL12A1 COL14A1 COL19A1 COL26A1
COL27A1 COL2A1 COL4A1 COL4A2 COL8A2 COLGALT2 COMMD3 COMP CORIN CPEB1 CPEB2 CPEB3 CPM CPNE2 CPNE7 CPSF1 CPT1C CRABP1 CRACDL CRHR1 CRLF1 CRTC3 CRYBG1 CRYZL1 CSF1
CSF2RA CSMD1 CTDSPL CTIF CTNND2 CXCL12 CXCL14 CXCR4 CXXC4 CYGB CYP1B1 CYP24A1 CYP26A1 CYP26B1 CYP26C1 CYP27B1 CYP46A1 CYP4F3 DACH1 DBX1 DDN DEAF1 DGKI DHH DIO3
DIO3OS DIPK1C DISC1 DLGAP2 DLK1 DLK2 DLL1 DLL4 DLX1 DLX2 DLX3 DLX4 DLX5 DLX6 DLX6-AS1 DMBX1 DMRT2 DMRT3 DMRTA1 DMRTA2 DNAJA4 DNAJC22 DNASE1 DOC2B DOCK10
DOCK8 DOK6 DPF3 DPH1 DPP10 DPP6 DPYS DQX1 DRD4 DRD5 DRGX DSCAM DSCAML1 DSP DTX1 DTX4 DUOX2 DUOXA2 DUSP15 DUSP2 DUSP26 DUSP4 DUSP8 EBF1 EBF2
EBF3 ECE1 ECEL1 EEF1A2 EFCC1 EFHD1 EFNA3 EFNA5 EGFR EGLN3 EGR2 EGR3 EGR4 EHBP1 EIF1AX EIF4ENIF1 EIF5 ELFN1 ELFN2 ELOVL3 ELOVL4 EMILIN3 EMX1 EMX2 EMX2OS
EN1 EN2 ENPP1 ENTPD2 ENTREP2 EOMES EPAS1 EPB41 EPHA10 EPHA5 EPHA6 EPHA7 EPHA8 EPHB1 EPPIN ERBB4 ESPN ESRRB ESS2 ESX1 ETV4 EVA1C EVX1 EVX2 EYA4
FAM110D FAM131B FAM163A FAM181B FAM217B FAM219B FAM43B FAM53B FAM78A FARP1 FAT4 FAXC FBLL1 FBN1 FBN2 FBXL3 FBXL8 FBXO41 FCRLB FERMT1 FEV FEZF1 FEZF2 FFAR4 FGF12
FGF16 FGF19 FGF3 FGF5 FGF8 FGF9 FGFR2 FGFR3 FHDC1 FHOD1 FIBCD1 FIGN FJX1 FKBP10 FLI1 FLNC FLRT2 FLT1 FLT3 FLT4 FMNL1 FNDC5 FOXA1 FOXA2 FOXB1
FOXB2 FOXC1 FOXC2 FOXD1 FOXD2 FOXD3 FOXD4 FOXE1 FOXE3 FOXF1 FOXF2 FOXG1 FOXI2 FOXI3 FOXL1 FOXL2 FOXO6 FOXP2 FOXQ1 FRAS1 FRAT1 FREM2 FRMD4A FRRS1L FRZB
FST FSTL4 FUT4 FZD1 FZD2 FZD8 FZD9 GAB2 GABBR2 GABRA1 GABRA2 GABRA5 GAD1 GAD2 GADD45G GAL3ST1 GALNT12 GALNT14 GALNT16 GALNT17 GALNT3 GALNT6 GALR1 GAS1 GATA2
GATA3 GATA4 GATA5 GATA6 GBF1 GBX1 GBX2 GCNT4 GDF15 GDF6 GDF7 GDNF GFI1 GFRA1 GFRA2 GFRA4 GHR GHRL GHSR GJA3 GJB2 GJC2 GJD3 GLIS1 GLIS3
GLRB GMEB2 GNAI1 GNAL GNAS GNAS-AS1 GNG4 GORASP2 GP1BB GP5 GPC6 GPM6B GPR101 GPR150 GPR156 GPR176 GPR25 GPR27 GPR3 GPR50 GPR83 GPR88 GPRIN1 GRAMD1B GRB10
GREB1L GREM1 GRID1 GRID2 GRID2IP GRIN2A GRIN2B GRIN2C GRIN2D GRIN3A GRM6 GRM7 GRM8 GRWD1 GSC GSC2 GSG1L GSX1 GSX2 GXYLT2 HAND1 HAND2 HAPLN2 HAPLN4 HAS2
HAS3 HCN4 HDGFL3 HECW2 HELT HES5 HES7 HEYL HHIPL1 HIC1 HIVEP2 HIVEP3 HLA-A HLA-DQB1 HLX HMGA2 HMGN3 HMX1 HMX2 HMX3 HNF1B HOMER2 HOPX HOXA10 HOXA11
HOXA11-AS HOXA13 HOXA2 HOXA3 HOXA4 HOXA5 HOXA6 HOXA7 HOXA9 HOXB2 HOXB3 HOXB4 HOXB5 HOXB6 HOXB7 HOXB8 HOXB9 HOXC10 HOXC11 HOXC12 HOXC5 HOXC6 HOXC8 HOXC9 HOXD1
HOXD10 HOXD11 HOXD12 HOXD13 HOXD3 HOXD4 HOXD8 HOXD9 HPSE2 HR HRH3 HRK HS3ST2 HS3ST3A1 HS3ST3B1 HS3ST5 HS6ST2 HS6ST3 HSF4 HSPA2 HTR1A HTR1B HTR3A HTR5BP HTR6
HTR7 HTRA1 HTRA4 IER5 IFNA13 IGDCC3 IGF2 IGF2-AS IGF2BP2 IGFBP4 IGFBP5 IGFBPL1 IGSF21 IHH IKZF1 IKZF3 IKZF4 IL15RA INHBB INPP5A INSL3 INSM1 INSM2 INSRR INSYN1
IQSEC3 IRF2 IRF5 IRS1 IRX1 IRX2 IRX3 IRX4 IRX5 IRX6 ISL1 ISL2 ISLR2 ISM1 ITGA1 ITPKB ITPRIPL2 JAG1 JAKMIP3 JHY JPH1 JPH2 JPH3 JUN KAZALD1
KBTBD13 KCNA1 KCNA2 KCNA3 KCNA6 KCNC1 KCNC2 KCNC4 KCND2 KCND3 KCNG3 KCNJ3 KCNJ4 KCNK10 KCNK12 KCNK13 KCNK2 KCNK4 KCNK6 KCNK9 KCNMA1 KCNMB4 KCNQ4 KCNQ5 KCNS1
KCNS3 KCTD1 KCTD12 KCTD8 KDR KIAA1549L KIF1A KIF21A KIF26A KIF26B KIR3DL2 KIRREL3 KISS1R KL KLF14 KLHDC8A KLHL14 KLHL23 KLHL29 KLHL31 KLHL40 KLRG2 KRT1 L3MBTL3 LAD1
LAMB1 LARP1B LATS2 LBX1 LEF1 LFNG LHFPL2 LHFPL3 LHFPL6 LHX1 LHX2 LHX3 LHX4 LHX5 LHX6 LHX8 LHX9 LIFR LIN7A LINGO1 LINGO2 LMO2 LMO4 LMX1A LMX1B
LONRF3 LORICRIN LOX LPAR3 LRAT LRATD1 LRATD2 LRCH4 LRFN2 LRFN5 LRG1 LRIG3 LRP2 LRP3 LRP6 LRRC26 LRRC38 LRRC7 LRRC75B LRRC8C LRRFIP1 LRRK1 LRRN2 LRRN4 LRRTM1
LTB4R2 LTBP2 LTK LYL1 LYPD1 LYPD6B LYSMD2 LYZL4 MAB21L1 MAB21L2 MACIR MACROD1 MACROH2A2 MAF MAFA MAFB MAMDC4 MAML3 MAMLD1 MAN1A1 MAN1C1 MAP2K7 MAP3K21 MAP3K5 MAPK12
MAPK15 MARK1 MATN4 MCC MCIDAS MDGA1 MDGA2 MECOM MED12L MED9 MEF2D MEGF11 MEIOC MEIS1 MEIS2 MEOX2 MESP1 METAP1D METRNL MEX3B MFHAS1 MFSD2A MFSD6 MGLL MIXL1
MKX MLLT3 MMP15 MN1 MNX1 MPPED1 MRAP2 MRC2 MRTFB MSI1 MSX1 MSX2 MTO1 MUM1 MYB MYL7 MYORG MYRIP MZB1 NAALADL1 NAGS NALF1 NALF2 NANS NBEA
NBL1 NCAN NCF2 NCKAP5 NCS1 NDNF NDUFC2 NECAB2 NECTIN1 NEFH NEFL NEFM NEGR1 NELL1 NELL2 NES NETO1 NEURL1B NEUROD2 NEUROG1 NEUROG2 NEXN NFATC1 NFE2 NFIA
NFIX NGEF NGF NHLH2 NHS NHSL2 NHSL3 NIBAN3 NIN NKD1 NKPD1 NKX1-2 NKX2-1 NKX2-2 NKX2-3 NKX2-4 NKX2-5 NKX2-6 NKX2-8 NKX3-2 NKX6-1 NKX6-2 NLGN1 NOG NOL4
NOL4L NOS1AP NPAS1 NPAS2 NPAS3 NPBWR1 NPDC1 NPNT NPPC NPR1 NPR3 NPTX1 NPTX2 NPTXR NR2E1 NR2F1 NR2F2 NR3C2 NR4A2 NR4A3 NR5A1 NRG3 NRL NRN1 NRP1
NRP2 NRXN1 NRXN2 NSG1 NSUN4 NT5E NTF3 NTN1 NTN4 NTNG1 NTNG2 NTRK1 NTRK2 NTRK3 NUCB1 NWD2 NXPH1 NXPH3 NYX OCLN OLIG1 OLIG2 OLIG3 ONECUT1 ONECUT2
ONECUT3 OPRD1 OSBP2 OSBPL6 OSGIN1 OSMR OSR1 OSR2 OTOP1 OTP OTUD7A OTX1 OVOL1 OVOL2 OXT OXTR P3H2 P4HA2 PANK4 PAPPA PAQR9 PARD3B PARP12 PARP8 PAX1
PAX2 PAX3 PAX5 PAX6 PAX7 PAX8 PAX9 PBX3 PCDH1 PCDH10 PCDH17 PCDH19 PCDH7 PCDH8 PCDHA1 PCDHA10 PCDHA11 PCDHA12 PCDHA2 PCDHA3 PCDHA4 PCDHA5 PCDHA6 PCDHA7 PCDHA8
PCDHA9 PCDHAC1 PCDHAC2 PCDHGA10 PCDHGA11 PCDHGA12 PCDHGA8 PCDHGB3 PCDHGB4 PCDHGB6 PCDHGB7 PCSK5 PDCD6 PDE10A PDE1B PDE3A PDE3B PDE8B PDGFRA PDIA2 PDLIM2 PDZRN3 PELI2 PENK PFDN4
PGR PHF24 PHLDB1 PHOX2A PHOX2B PHPT1 PI16 PIANP PIEZO2 PIK3C2B PITPNM3 PITX1 PITX2 PITX3 PKDCC PKIB PKNOX2 PKP1 PLAT PLBD1 PLCB2 PLCG2 PLCL1 PLCL2 PLD5
PLEKHA2 PLEKHG3 PLEKHH2 PLEKHH3 PLIN5 PLK2 PLK5 PLPP4 PLPPR5 PLS1 PLXNA4 PLXNC1 PLXND1 PODN POLG POPDC3 POU3F1 POU3F2 POU3F3 POU4F1 POU4F2 POU4F3 PPARG PPL PPM1H
PPM1L PPP1R14C PPP1R16B PPP1R1B PPP1R3D PPP1R3G PPP1R42 PPP1R9B PPP2R2C PRDM12 PRDM13 PRDM16 PRDM6 PRDM8 PRELID3A PREP PREX2 PRICKLE1 PRKAG2 PRKAR1B PRKCE PRKCH PRKD1 PRKG1 PRKG2
PRMT8 PROK2 PROKR2 PROX1 PRPH PRR16 PRR18 PRR7 PRRT4 PRRX1 PRRX2 PRSS12 PRTG PSD PTF1A PTGER3 PTGER4 PTGR3 PTH1R PTHLH PTPRD PTPRE PTPRM PTPRS PTPRT
PTPRU PTX3 PXDC1 QRFPR R3HDM4 RAB11FIP4 RAB3IP RAD23A RALGAPA1 RALYL RAP1GAP2 RARA RASAL3 RASD2 RASEF RASGEF1C RASGRF1 RASSF10 RASSF5 RAX RBM24 RBPJL RELN REPIN1 RET
RETREG2 RFTN1 RFX4 RGL1 RGL3 RGMB RGS10 RGS11 RGS6 RGS7BP RHBDL3 RHOBTB1 RIC8A RIMS1 RIPK4 RIPOR2 RIPPLY2 RNF150 RNF217 RNF220 RPRML RRAD RREB1 RSPH9 RSPO1
RSPO3 RSRC1 RTN4R RTN4RL1 RTN4RL2 RUNX1 RUNX1T1 RUNX2 RUNX3 RYR1 S1PR5 SALL3 SAMD4A SAMD5 SARM1 SATB1 SATB2 SCAMP3 SCARA3 SCARF2 SCN4B SCN5A SCN8A SCRT1 SCUBE2
SDK2 SEL1L3 SELE SEMA3D SEMA3F SEMA4B SEMA5B SEMA6A SEMA7A SEPTIN4 SEPTIN5 SEPTIN6 SEPTIN9 SERINC2 SERTAD4 SEZ6 SEZ6L SFI1 SFRP1 SFRP5 SFTPC SGCB SGCZ SGK3 SGPP1
SH3BP5L SH3PXD2A SH3RF3 SHC3 SHC4 SHE SHH SHISA3 SHISA6 SHISA9 SHISAL1 SHOX2 SHROOM1 SIAH2 SIDT1 SIGLEC15 SIM1 SIM2 SIX1 SIX2 SIX3 SIX6 SKIDA1 SKOR1 SKOR2
SLC16A2 SLC18A3 SLC1A2 SLC22A23 SLC24A2 SLC24A4 SLC25A21 SLC25A28 SLC26A4 SLC2A13 SLC30A3 SLC32A1 SLC33A2 SLC35D3 SLC39A8 SLC41A2 SLC43A1 SLC44A5 SLC4A4 SLC60A1 SLC6A11 SLC6A17 SLC6A2 SLC6A20 SLC6A4
SLC7A2 SLC8A1 SLC8A3 SLC9A2 SLC9A5 SLCO3A1 SLCO5A1 SLIT1 SLIT2 SLIT3 SLITRK3 SLITRK5 SMAD6 SMAD9 SMARCA2 SMARCD3 SMG6 SMOC2 SNAP91 SNPH SNTB1 SOBP SOD3 SORCS1 SORCS3
SOS2 SOST SOWAHA SOWAHD SOX1 SOX10 SOX11 SOX14 SOX17 SOX18 SOX21 SOX3 SOX30 SOX4 SOX6 SOX7 SOX8 SOX9 SP2 SP5 SP8 SP9 SPATA18 SPATA24 SPEG
SPHK1 SPOCK1 SPOCK2 SPOCK3 SPON1 SPSB4 SPTBN2 SRD5A2 SSBP2 SSPOP SSTR1 SSTR2 SSTR4 ST3GAL1 ST3GAL6 ST6GAL2 ST6GALNAC5 ST8SIA2 ST8SIA5 ST8SIA6 STK39 STXBP6 SUPV3L1 SUSD1 SV2C
SVEP1 SYNDIG1 SYNDIG1L SYPL2 SYT10 SYT12 SYT2 SYT6 TACR2 TACSTD2 TAFA2 TAL1 TANK TBC1D1 TBC1D2 TBC1D30 TBC1D4 TBR1 TBX1 TBX15 TBX18 TBX2 TBX20 TBX21 TBX4
TBX5 TBXT TCF21 TCHH TDRD6 TEKT1 TENT5C TESC TFAP2A TFAP2B TFAP2C TFAP2D TFAP2E TGFB2 TGFBR3 THBD THRB THSD7B TINAGL1 TLCD4 TLL1 TLX1 TLX2 TLX3 TM6SF1
TMCC3 TMED7 TMEFF2 TMEM114 TMEM120B TMEM121B TMEM125 TMEM132C TMEM132D TMEM132E TMEM151A TMEM151B TMEM163 TMEM171 TMEM178A TMEM229A TMEM229B TMEM52 TMEM54 TMEM59L TMEM74B TMTC1 TNFAIP2 TNFRSF11A TNFSF11
TNXB TP53I13 TP73 TPM1 TRADD TRAFD1 TRANK1 TRHDE TRIL TRIM47 TRIM67 TRIM9 TRIO TRNP1 TRPC3 TRPM2 TSHZ1 TSHZ3 TSPAN18 TSPAN5 TULP1 TWIST1 TWIST2 TYMP UBD
UBE2C UBE2QL1 UCN UGT8 UNC5B UNC5C UNCX UTS2R VASH2 VAV3 VAX1 VAX2 VEPH1 VGLL2 VIPR1 VOPP1 VSIG8 VSIR VSTM2B VSTM4 VSX1 VSX2 VWA2 VWA5B2 VWC2
WIF1 WNK2 WNT1 WNT10A WNT10B WNT11 WNT16 WNT2B WNT3 WNT3A WNT4 WNT5A WNT5B WNT6 WNT7A WNT7B WNT8B WNT9A WNT9B WRAP73 WSCD1 WSCD2 WT1 XYLB YAF2
ZAR1 ZBTB16 ZBTB42 ZBTB7B ZBTB7C ZDHHC14 ZEB2 ZFHX4 ZFPM1 ZFPM2 ZHX2 ZIC1 ZIC2 ZIC4 ZIC5 ZMIZ1 ZMIZ2 ZNF316 ZNF385B ZNF423 ZNF436 ZNF467 ZNF483 ZNF503 ZNF536
ZNF664 ZNF703 ZNF800 ZNF804A ZNF839 ZNRF4 ZPBP2 ZSWIM6

Gene set: JARID2
jumonji, AT rich interactive domain 2. This gene encodes a Jumonji- and AT-rich interaction domain (ARID)-domain-containing protein. The encoded protein is a DNA-binding protein that functions as a transcriptional repressor. This protein interacts with the Polycomb repressive complex 2 (PRC2) which plays an essential role in regulating gene expression during embryonic development. This protein facilitates the recruitment of the PRC2 complex to target genes. Alternate splicing results in multiple transcript variants. Mutations in this gene are associated with chronic myeloid malignancies. [provided by RefSeq, May 2012] (NCBI Entrez Gene Database, 3720)
Link: http://www.ncbi.nlm.nih.gov/gene/3720
